Organism: Homo sapiens
Source: Harmonizome dataset HMDB Metabolites of Enzymes
Set type: metabolite
Association: protein-metabolite associations by manual literature curation
Measurement: association by literature curation

Genes (30):
- GPAT3 (glycerol-3-phosphate acyltransferase 3)
- CPT1B (carnitine palmitoyltransferase 1B)
- LIPG (lipase G, endothelial type)
- CEL (carboxyl ester lipase)
- DGAT1 (diacylglycerol O-acyltransferase 1)
- CPT1A (carnitine palmitoyltransferase 1A)
- CES1 (carboxylesterase 1)
- PNLIPRP1 (pancreatic lipase related protein 1)
- LIPE (lipase E, hormone sensitive type)
- LIPF (lipase F, gastric type)
- PNLIP (pancreatic lipase)
- LPL (lipoprotein lipase)
- PLB1 (phospholipase B1)
- PNLIPRP3 (pancreatic lipase related protein 3)
- PLIN4 (perilipin 4)
- MOGAT3 (monoacylglycerol O-acyltransferase 3)
- MOGAT2 (monoacylglycerol O-acyltransferase 2)
- PNPLA3 (patatin like domain 3, 1-acylglycerol-3-phosphate O-acyltransferase)
- MGLL (monoglyceride lipase)
- APOC2 (apolipoprotein C2)
- CPT2 (carnitine palmitoyltransferase 2)
- LIPC (lipase C, hepatic type)
- PNPLA2 (patatin like domain 2, triacylglycerol lipase)
- P4HB (prolyl 4-hydroxylase subunit beta)
- MTTP (microsomal triglyceride transfer protein)
- LIPA (lipase A, lysosomal acid type)
- PNLIPRP2 (pancreatic lipase related protein 2 (gene/pseudogene))
- DGAT2 (diacylglycerol O-acyltransferase 2)
- PNPLA4 (patatin like domain 4, phospholipase and triacylglycerol lipase)
- MOGAT1 (monoacylglycerol O-acyltransferase 1)

Set: TG(16:1(9Z)/18:1(9Z)/18:2(9Z,12Z))[iso6]
Link: http://www.hmdb.ca/metabolites/HMDB05440
